Gene list: PMC3724940 F5
Species: Homo sapiens
Database: Enrichr library PFOCR Pathways 2023
Study: PMC3724940
Set type: genes read from a pathway figure of a published paper
Resource: https://pfocr.wikipathways.org/

Genes (56):
- ACTR8 (actin related protein 8)
- H2AC13 (H2A clustered histone 13)
- CHCHD6 (coiled-coil-helix-coiled-coil-helix domain containing 6)
- COX5A (cytochrome c oxidase subunit 5A)
- IPO5 (importin 5)
- UQCRQ (ubiquinol-cytochrome c reductase complex III subunit VII)
- H2AC19 (H2A clustered histone 19)
- NDUFS6B
- HADHA (hydroxyacyl-CoA dehydrogenase trifunctional multienzyme complex subunit alpha)
- COX6A2 (cytochrome c oxidase subunit 6A2)
- IDH3B (isocitrate dehydrogenase (NAD(+)) 3 non-catalytic subunit beta)
- MRPS12 (mitochondrial ribosomal protein S12)
- H2AC25 (H2A clustered histone 25)
- NDUFS8 (NADH:ubiquinone oxidoreductase core subunit S8)
- ETFDH (electron transfer flavoprotein dehydrogenase)
- SOX6 (SRY-box transcription factor 6)
- NDUFA13 (NADH:ubiquinone oxidoreductase subunit A13)
- CYC1 (cytochrome c1)
- CCL19-PS1
- CHCHD4 (coiled-coil-helix-coiled-coil-helix domain containing 4)
- CXCL13 (C-X-C motif chemokine ligand 13)
- H4C16 (H4 histone 16)
- NDUFB2 (NADH:ubiquinone oxidoreductase subunit B2)
- NDUFB8 (NADH:ubiquinone oxidoreductase subunit B8)
- FUNDC2 (FUN14 domain containing 2)
- NDUFAB1 (NADH:ubiquinone oxidoreductase subunit AB1)
- CXCL12 (C-X-C motif chemokine ligand 12)
- GM2564
- COX6A1 (cytochrome c oxidase subunit 6A1)
- H2AC20 (H2A clustered histone 20)
- NDUFA8 (NADH:ubiquinone oxidoreductase subunit A8)
- MRPL34 (mitochondrial ribosomal protein L34)
- NDUFB7 (NADH:ubiquinone oxidoreductase subunit B7)
- NDUFS7 (NADH:ubiquinone oxidoreductase core subunit S7)
- CLIC4 (CLIC family member 4)
- UQCRH (ubiquinol-cytochrome c reductase hinge protein)
- CHCHD10 (coiled-coil-helix-coiled-coil-helix domain containing 10)
- H4C2 (H4 clustered histone 2)
- UQCRH-PS1
- CHCHD2 (coiled-coil-helix-coiled-coil-helix domain containing 2)
- H2AC18 (H2A clustered histone 18)
- COX8A (cytochrome c oxidase subunit 8A)
- FABP3 (fatty acid binding protein 3)
- COX7A2 (cytochrome c oxidase subunit 7A2)
- VPS72 (vacuolar protein sorting 72 homolog)
- COX5B (cytochrome c oxidase subunit 5B)
- NDUFB6 (NADH:ubiquinone oxidoreductase subunit B6)
- NDUFS3 (NADH:ubiquinone oxidoreductase core subunit S3)
- NDUFS6 (NADH:ubiquinone oxidoreductase subunit S6)
- ENY2 (ENY2 transcription and export complex 2 subunit)
- GM12407
- H2AX (H2A.X variant histone)
- NDUFAB1-PS
- HADHB (hydroxyacyl-CoA dehydrogenase trifunctional multienzyme complex subunit beta)
- CCL19 (C-C motif chemokine ligand 19)
- GM21104
